# NFKB2 (nuclear factor kappa B subunit 2)

Organism: Homo sapiens
Source: ChIP-Atlas target genes
Method: ChIP-seq peaks within 1 kb of the transcription start site, averaged over public experiments; at most 1,000 genes are listed

Genes ranked by mean peak score (1000):
NFKB2 GPBP1 AIM2 B2M NPAS4 TNIP1 C20orf144 CD48 SIRT2 NFKBIB FOXP4 PARP8 VRK1 HPS3 BNIP1 CD70 MAK REL HILPDA MEGF8 TRPV3 RELB PGK1 DEDD HNRNPA1
CBX5 METTL21A WRAP53 MCFD2 TP53 ZNF3 NDE1 MARF1 CCDC107 HSPA4L PRRT2 GTF3C4 DDX31 MAML2 ITPKC COQ8B FAM117A HMGB2 ATG16L2 TTC7A CD83 IKZF3 ABCA5 YME1L1 CTSC
TRAF1 RCOR3 CA11 PEX7 IL4I1 SENP3 MRPL34 TESK2 SUCLG1 XKR7 CSF1 THOC1 HTR5A MTRNR2L8 BBC3 ZFP36L2 TAF6L FAM111A DCAF8 ZNF221 CXXC5 COMMD3-BMI1 COMMD3 GORAB IMMP2L
TM9SF1 CAMK2G PTPN2 FAM234A ARF3 NDUFB7 UBE2Q1 C6orf62 RRP8 ILK IL32 HDAC9 DDX39A MAP2K3 MCCC2 EFEMP2 NUP153 CYREN GSTP1 PDZD2 MTRNR2L2 PIBF1 DIS3 RBM17 BRAF
STXBP3 H3-3B SH3PXD2A MAN2C1 NFKBIA AMER1 ARSG RWDD2B CLPB ZC3H12C VPS28 PDE4A FAM110A H2AC19 H2AC18 TF NCOA7 SENP1 PFKM KCTD11 TSLIG1 RBBP4 TLR7 TOPBP1 MAP4K2
EMC8 COX4I1 ZBTB5 CFAP298-TCP10L CFAP298 C16orf86 STAP2 NKIRAS1 NR1D2 ILF3 TAF4B IQSEC3 PTGER4 HACD2 WBP4 ELF1 PRDM8 INO80D NEK8 PIGV SNX14 ILKAP FANCI FBXO48 APLF
EPCAM YBEY MCM3AP ZNRF1 TRIM31 HLA-A UTP6 RFFL ENO3 CHD8 CUEDC1 PFN1 EDAR ARHGAP24 EIF4H TNFAIP3 SCRT1 ING5 BCL3 CDCA4 WDR11 ROM1 EML3 RPS6KA1 IKBKE
ANKRD33B DENND4A MTX1 SCAMP3 NAP1L1 NBPF1 PABPC1 PAK4 NOCT PRKD3 AZIN1 LRCH3 PHF1 MGRN1 GCA DPP3 CYTH1 GPR68 MTMR14 CHD1L PRKAB2 BIRC3 PTK6 TRNAU1AP CDCA7L
CAMK1D WNT10A ARL1 SMG7 CCL5 ZBTB10 NIBAN1 IFIH1 L1CAM RABGAP1L KLHL5 ICA1L KSR1 SLC16A6 ZBTB25 ZBTB1 CELSR3 PRR12 TICAM1 NDUFAF4 KLHL32 SIMC1 NOTCH2NLC KANSL1L NBPF11
ZNF765-ZNF761 ZNF765 DYNLT3 SLC31A2 ICAM2 BPHL DMWD HIP1 PBX2 RMDN1 BMF FCF1 AREL1 OPTN CCDC3 RLIG1 CCDC102A RC3H2 SLC39A14 PMAIP1 ZNF668 CRYM NBPF12 ANP32E P4HA1
FXN NOTCH2NLA ALAS1 TSC22D2 CAT GLRA1 MCL1 TSPAN19 LRRIQ1 PTX3 PLCG2 VPS39 DUSP2 TAPBP LGALS1 PGD SCNN1G SMPD1 CXCL3 TSEN15 BCL6B TTC17 MIEN1 ADGRA3 GATAD2B
RPRD2 CASP10 IRF1 PEA15 MAP3K11 MAP3K5 SMG9 SNAP25 CFAP20 MOB3C TTC27 ERAP1 CYLD MKNK2 SIRT4 DZIP3 CIP2A PRKCD CBX4 PACSIN2 SCAF11 EPB41 PLS3 ZNF670 SKIDA1
CS EIF5A STAG1 THBS3 CXCL10 IGFBP6 RBMXL1 KYAT3 PAK1 ZNRD2 SMS KRABD3 ACSS1 RPIA CD276 PHYH CPLX2 FAM167A VAMP4 RHOBTB2 C16orf46 PI4KB GMEB2 DOCK10 ZCCHC4
PIK3C2B MAGOHB MAPK8IP2 CCSER2 HBB MMP9 RFX5 FBXO46 RRAS RABL3 GTF2E1 CCDC61 PRSS1 ZEB1 STX8 NPAT ATM EPHA10 B4GALT5 ZNF491 MLKL ATP23 MAFG RPL39 IRF5
UNKL SFR1 SPDYE14 SPDYE10 HLA-B SRSF2 MFSD11 CDIP1 CCDC28B RDH16 LPXN SH2D3C TYW3 CRYZ CEBPG GTF2A1 FOXJ2 RPL39L TMBIM1 TTC21B NUP107 CPEB4 CCDC57 RAB29 MTR
ESPL1 PPP1R3B LARP1 ZBTB26 JUP FDPS UBR4 LGALSL TMEM69 TBC1D25 IFNAR1 UVRAG RBMS3 NFKB1 SRF NINJ1 RAB5IF MRPL24 NOTCH2NLB NEURL3 WDR73 ARHGEF40 TPGS2 NDRG2 NOTCH2
DUS1L IZUMO4 UBXN1 C3orf18 NAMPT PDE7A EPRS1 MRPS7 GGA3 HIVEP1 FADS3 TMEM184C JAM2 MVK CACHD1 MYO1C TFAP4 PLEKHG6 CHD1 RAD23B EPC1 BNIP5 STK11 CELF1 HYLS1
DPP4 LOC101927572 ALKBH6 AFF3 EXTL2 VHL GZMH MITD1 FCHSD2 NHLRC2 DCLRE1A TET3 GLRA2 ZBTB11 NAA80 HYAL3 SLC25A51 NMNAT1 LZIC DYNLT4 BTBD19 CXCL2 CORO6 SEC16A C9orf163
SLC52A2 FBXL6 TNP1 VEZF1 SCO2 LACTB TMEM63B MRPL14 DNAJC16 L3MBTL4 IFRD1 BBX TRMT61B PLXNC1 HTRA2 RAMP2 TNFRSF9 BRD2 ZC2HC1C MARVELD1 ACYP1 NOLC1 NCOA2 RIPK2 SHMT2
FURIN DST BEND6 PIK3R1 DDX47 FBXO9 CD58 JSRP1 RHOH ZNF687 LIMD2 NEK6 POLR2E NR4A1 MVB12A NQO2 CKAP4 LEKR1 POLB MCIDAS BST2 SETD5 PIEZO2 SLC33A1 ABI1
STMN3 DAPP1 PDSS2 NOD2 BLOC1S1 DARS1 ZFHX3 SRFBP1 RGS16 UBA52 DLX2 BSPRY CD59 LAMP5 ATL2 MOB3A DDIT3 SLC39A6 PLEKHA3 CCNL1 KDM1B METTL2B CUTA CHST15 SYNGR2
NEUROG2 RANBP3 YIPF3 POLR1C UBE2D3 MED27 ISOC1 DGAT2 CD2AP THSD7B ASXL1 GSN GINM1 RPL23 DENND2C UQCRC2 PRR14 VDAC3 DUT NHLRC4 TRAPPC3 MB21D2 TNFSF13 BICRA ELMO2
CILK1 HIVEP2 SLC35A5 ATG3 SEPSECS SMG1 PPM1K ASPSCR1 TRIAP1 NCF2 TAP1 PSMB9 HMSD POMK RAP2C RPS2 CAB39L BARHL1 SPNS1 ATAD2B VCAM1 KCNB2 DCUN1D1 RGPD2 RGPD1
NSMCE1 GATAD2A CFAP92 CYB561 CYC1 STAT6 R3HDM2 HARBI1 ATG13 ARHGEF11 ZNFX1 CD74 CYB5R4 SERINC3 ITGB3BP EFCAB7 RAB37 KLHL12 GEM HLA-DQA1 BATF3 TNFAIP8 PGPEP1 LAMTOR4 RASSF2
PDCD2L TLNRD1 RBBP5 GK CDC37 PPP1CA COQ8A DIPK1A STRADA SAMD10 NPEPPS ZNF286A PDE8A PAXBP1 SAMD4A MEAF6 SLC16A1 CEP72 ODAD1 ANXA6 GCFC2 MED18 TMEM258 FEN1 H2AB3
H2AB2 H2AB1 F8A3 F8A2 F8A1 F8 AP1AR SYNPO CRADD NBPF3 MARCHF7 HEATR5B GPATCH11 QTRT2 CCDC191 HSPB1 NDUFAF8 GPCPD1 DMXL2 CHST14 TMEM266 PVR ABCC1 SNX10 C19orf38
TM7SF3 KIAA1549 DYNC2LI1 ABAT TECPR2 CINP STS BAIAP2L1 MICA DAD1 HROB KMO SLK SGO1 UBQLN4 LAMTOR2 TEPSIN CASTOR2 RND1 USP2 KBTBD2 SPATA2 RELA CLOCK METTL23
JMJD6 ZNF664-RFLNA ZNF664 CCDC92 CMTR1 SCAF8 CFLAR PMS1 ORMDL1 AP1S2 ZNF333 RGS1 PLA2G6 SMARCC2 MAP3K6 PABPC4 RPL6 CWC25 DDX21 CFAP52 DDR2 TJAP1 ELL2 PPP5C EEF1A1
PRICKLE3 TNF GPR55 STAT1 PTPN11 SYNE3 WDR74 PHLDA1 MMD LRP12 SLAIN2 DNAJC10 CIMIP6 SH2B3 ARRDC2 ARL14EP POLR2J3 EIF2AK1 CRYBB2 SUPT16H RPS27A CLHC1 STX11 LMBR1 CDC20B
ATOH7 TIMM13 IFNGR2 VRK2 MYADM CHGB SMIM35 IL2RG SDC1 SLC7A6 MAP3K2 GINS1 SLC9A8 ZFYVE28 CFAP99 RAP1B NFKBIZ STK4 TJP2 SGPP2 SPPL2A FGF11 CAST KLC1 CMSS1
SHISA5 RAD21 NOL4L GPHN ARHGEF9 HERC4 PTEN NMI KLLN IFNLR1 DNAJB2 YJU2 TSEN54 CASKIN2 TMEM179B RMP64 SSNA1 ANAPC2 NBN RBL1 SEC23B RRAD TICAM2 MREG ZNF417
MAGI2 USP17L5 USP17L30 USP17L29 USP17L28 USP17L27 USP17L26 USP17L25 USP17L24 NFU1 RASA4B PTP4A2 STX6 OSGEPL1 TMEM14C S100A13 CHTOP LAGE3 PCNA ING2 ELMOD1 POLR1F SLC20A1 TNFSF14 MXD1
ECH1 SLC35E2B ETV6 ZBTB4 POLR2A NEIL2 NFATC2 DUSP22 CGAS TAF1B COLEC11 NRG1 NUFIP2 CAMTA2 SLC16A9 CAV1 ATXN1 TPMT WDR89 MTURN BCL2L1 AMACR KANSL3 SST CATSPERE
HHLA2 SSU72 RRM2B TBL3 LNPEP DCPS NFKBIE BAIAP2L2 EPS8 PBRM1 GNL3 CYBA DDHD1 UBOX5 FASTKD5 MRPS9 ALCAM GALNT7 SPRY1 RIPOR2 NOL4 MRPL54 COPS7B APBA3 ZNF436
LRRC8B RASA4 ZBTB39 TMEM101 NFIX PLPP4 MEPCE YWHAB ZNF865 SLC35E2A WARS2 BCAT1 SH2D1A RBM28 CHRNB2 RCC2 CES3 USP37 CNOT9 LHFPL5 RAB7A SLC4A8 IMPACT ABCF1 CNOT1
IL7 CYP4Z1 PI3 SNUPN SHC1 S100A10 CKS1B USP49 INSM2 TP53BP1 LEMD3 INIP COMMD1 CHI3L2 PTRHD1 CENPO NTN1 HPCA PLA1A LRIG2 DIMT1 FLOT2 DRAP1 C11orf68 FRMD6
TSG101 CXCL13 PFKFB3 NOB1 CD8A FER TMEM50A ZBTB17 TIFA PSMC3IP PLXNA2 SBNO2 PLA2G7 KCNIP4 C17orf58 KCNN2 MLLT3 GPSM3 PRDM1 NEDD4L CACNA1G TSR3 GNPTG TSFM GADD45B
ALG6 ACTR3 TPT1 EPHX2 KLF11 POLRMT CYFIP1 FGF12 UBFD1 EARS2 TFDP2 GALNT6 PPP2R2A RFC1 SETDB2 VWCE TSACC CCT3 OAS3 NTSR2 ICAM1 HECW2 RSAD1 ACBD6 ZMIZ1
EBI3 ZC3H12D MRPL3 SPOP CEP192 LCP1 PDZK1IP1 RNF4 PHAX POU2F2 GGNBP2 KDM3A NKAP TRIB1 GGA1 RNF207 IKBKB PPP1CB WIPI1 GRXCR2 CLIC1 SLC25A27 CYP39A1 MMP24 CD40
PRRT3 SLC1A3 CNPY3 NSUN6 PSD4 PKP2 ARL5B EHBP1 KCTD3 CDC14A SEC24A MAP3K12 DBP VIRMA IRF8 H4C9 TP53BP2 HYAL4 TNRC6A PRDM6 ANK2 UTP23 PEX11B SKIL ATP9B
